Organism: Homo sapiens
Source: Enrichr library PFOCR Pathways 2023
Set type: genes read from a pathway figure of a published paper
Resource: https://pfocr.wikipathways.org/

Genes (9):
ABCG2, ADAM10, ATM, EGFR, GLI1, L1CAM, RAD17, SHH, SMO

Gene set: PMC6412134 F1
Study: PMC6412134
